GO term: thymic T cell selection
Species: Mus musculus
Database: Gene Ontology annotations
Description: The process of T cell selection that occurs in the thymus.
Identifier: GO:0045061
Synonyms: thymic T lymphocyte selection; thymic T-cell selection; thymic T-lymphocyte selection
Parent terms: is a T cell selection; part of T cell differentiation in thymus
Child terms with annotated genes: positive thymic T cell selection (15); negative thymic T cell selection (14)
Aspect: biological process
Evidence codes: IEA electronic annotation; IMP mutant phenotype; ISO sequence orthology; ISS sequence or structural similarity

Genes annotated directly (5):
- Card11 (caspase recruitment domain family, member 11): acts upstream of or within, IMP PMID:12867038
- Gata3 (GATA binding protein 3): acts upstream of or within, IMP PMID:14670303
- Itpkb (inositol 1,4,5-trisphosphate 3-kinase B): acts upstream of or within, IMP PMID:14517551
- Jag2 (jagged 2): involved in, IEA; ISO; ISS PMID:10383933
- Zap70 (zeta-chain (TCR) associated protein kinase): acts upstream of or within, IMP PMID:9208839

Further genes annotated to more specific terms (21):
- Aire (autoimmune regulator)
- Atg5 (autophagy related 5)
- Ccr7 (C-C motif chemokine receptor 7)
- Cd1d1 (CD1d1 antigen)
- Cd28 (CD28 antigen)
- Cd3d (CD3 antigen, delta polypeptide)
- Cd3e (CD3 antigen, epsilon polypeptide)
- Cd3g (CD3 antigen, gamma polypeptide)
- Cd74 (CD74 antigen (invariant polypeptide of major histocompatibility complex, class II antigen-associated))
- Dock2 (dedicator of cyto-kinesis 2)
- Fas (Fas cell surface death receptor)
- Gli3 (GLI-Kruppel family member GLI3)
- H2-DMa (histocompatibility 2, class II, locus DMa)
- Mink1 (misshapen-like kinase 1 (zebrafish))
- Nfatc3 (nuclear factor of activated T cells, cytoplasmic, calcineurin dependent 3)
- Ptprc (protein tyrosine phosphatase receptor type C)
- Shh (sonic hedgehog signaling molecule)
- Skint1 (selection and upkeep of intraepithelial T cells 1)
- Spn (sialophorin)
- Srf (serum response factor)
- Stk11 (serine/threonine kinase 11)
